# GOBP_MITOCHONDRIAL_OUTER_MEMBRANE_PERMEABILIZATION_INVOLVED_IN_PROGRAMMED_CELL_DEATH

Organism: Mus musculus
Source: MSigDB 2026.2.Mm, GO biological process

mitochondrial outer membrane permeabilization involved in programmed cell death

Members (35):
- Atp5if1 (ATP synthase inhibitory factor subunit 1)
- Fzd9 (frizzled class receptor 9)
- Rhot2 (ras homolog family member T2)
- Gsk3a (glycogen synthase kinase 3 alpha)
- Tmem14a (transmembrane protein 14A)
- Ier3 (immediate early response 3)
- Eya2 (EYA transcriptional coactivator and phosphatase 2)
- Mul1 (mitochondrial ubiquitin ligase activator of NFKB 1)
- Stpg1 (sperm tail PG rich repeat containing 1)
- Rhot1 (ras homolog family member T1)
- Bloc1s2 (biogenesis of lysosomal organelles complex-1, subunit 2)
- Lrrk2 (leucine-rich repeat kinase 2)
- Mpv17l (Mpv17 transgene, kidney disease mutant-like)
- Atf2 (activating transcription factor 2)
- Bid (BH3 interacting domain death agonist)
- Bnip3 (BCL2/adenovirus E1B interacting protein 3)
- Slc35f6 (solute carrier family 35, member F6)
- Acaa2 (acetyl-CoA acyltransferase 2)
- Bok (BCL2-related ovarian killer)
- Hspa1a (heat shock protein family A (Hsp70) member 1A)
- Bcl2l1 (BCL2-like 1)
- Gclc (glutamate-cysteine ligase, catalytic subunit)
- Bax (BCL2-associated X protein)
- Bak1 (BCL2-antagonist/killer 1)
- Slc25a5 (solute carrier family 25 (mitochondrial carrier, adenine nucleotide translocator), member 5)
- Gsk3b (glycogen synthase kinase 3 beta)
- Vdac2 (voltage-dependent anion channel 2)
- Spg7 (SPG7, paraplegin matrix AAA peptidase subunit)
- Bcl2l11 (BCL2 like 11)
- Hip1r (huntingtin interacting protein 1 related)
- Tmem102 (transmembrane protein 102)
- Ppif (peptidylprolyl isomerase F (cyclophilin F))
- Zfp13 (zinc finger protein 13)
- Siva1 (SIVA1, apoptosis-inducing factor)
- Ckmt1 (creatine kinase, mitochondrial 1, ubiquitous)

Exact source: GO:1902686
